GO term: L-histidine transmembrane export from vacuole
Species: Candida albicans SC5314
Database: Gene Ontology annotations
Description: The directed movement of L-histidine out of the vacuole, across the vacuolar membrane.
Identifier: GO:0089708
Parent terms: is a amino acid transmembrane export from vacuole; is a L-histidine transmembrane transport; is a L-histidine transport; is a basic amino acid transmembrane transport
Aspect: biological process
Evidence codes: IEA electronic annotation

Genes annotated directly (1):
- AVT4 (Avt4p): acts upstream of or within, IEA
